Aplasia of the premaxilla
Homo sapiens, Human Phenotype Ontology gene annotations

Absence of the premaxilla, which is the embryonic structure that forms the anterior part of the maxilla.

Identifier: HP:0010757
Synonyms: Absence of the intermaxillary bone; Absence of the premaxilla; Absence of the primary palate bone; Aplasia of the intermaxillary bone; Aplasia of the primary palate bone; Failure of development of premaxilla
Parent terms: is a Aplasia/Hypoplasia of the premaxilla; is a Aplasia of facial bones

Genes with this phenotype in their diseases (2):
- SIX3 (SIX homeobox 3): holoprosencephaly 2 (OMIM:157170, 1/4)
- TGIF1 (TGFB induced factor homeobox 1): holoprosencephaly 4 (OMIM:142946, 1/1)
